# increased skeletal muscle fiber size

Organism: Mus musculus (genes given as human orthologs)
Source: Harmonizome dataset MPO Gene-Phenotype Associations
Set type: phenotype
Association: gene-phenotype associations from phenotyping studies of knockout mice
Measurement: association by various assays depending on phenotype

increase in the size of the large multinucleated cells that make up the skeletal muscles (Mammalian Phenotype Ontology, MP_0009399)

Genes (20):
CAV2, DES, DMD, DNM2, DYSF, ITGA7, MMP14, MSTN, MYF5, MYH4, MYOZ1, NR1D1, PIK3R1, PLA2G4A, PLEC, PPP3CA, SGCG, SMN1, TRIM55, TRIM63

Link: http://www.informatics.jax.org/searches/Phat.cgi?id=MP:0009399
